microRNA set: chr8 84005628 84011633
Species: Mus musculus
Database: miEAA, miRBase Cluster precursor

microRNAs (2):
mmu-mir-1199, mmu-mir-8111
